Organism: Xenopus tropicalis
Source: Alliance of Genome Resources disease annotations
Evidence codes: IEA electronic annotation

Associated genes (1):
- dnmt1 (DNA methyltransferase 1): implicated via orthology, IEA based on DNMT1 (Hsa)

Disease: hereditary sensory neuropathy type 1E
A hereditary sensory and autonomic neuropathy type 1 characterized by adult onset of progressive peripheral sensory loss, progressive hearing impairment, and early-onset dementia that has material basis in heterozygous mutation in the DNMT1 gene on chromosome 19p13.
Identifier: DOID:0070158
Synonyms: dementia, deafness, and sensory neuropathy; DNMT1-related dementia, deafness, and sensory neuropathy; Hearing loss ankle anomalies and neurological regression-dementia; hereditary sensory and autonomic neuropathy type 1E; hereditary sensory and autonomic neuropathy type 1 with dementia and hearing loss; hereditary sensory and autonomic neuropathy, type IE
Parent terms: is a hereditary sensory and autonomic neuropathy type 1; is a dementia; is a syndrome; is a Congenital Limb Deformities; is a Deafness
